Organism: Homo sapiens
Source: Harmonizome dataset COSMIC Cell Line Gene CNV Profiles
Set type: cell line
Association: gene-cell line associations by copy number variation of gene across cell lines
Measurement: copy number variation by microarray

High copy number (3):
MYCN, MYCNOS, SNORA40

Low copy number (7):
TMPRSS11E, CDK11A, CDK11B, SLC35E2A, MMP23A, CYP2A6, CES1P1

Gene set: KP-N-YN
Human neuroblastoma cell line. (BRENDA Tissue and Enzyme Source Ontology, BTO_0003546)
